detection of chemical stimulus involved in sensory perception of pain
Sus scrofa, Gene Ontology annotations

The series of events involved in the perception of pain in which a chemical stimulus is received and converted into a molecular signal.

Identifier: GO:0050968
Synonyms: perception of pain, detection of chemical stimulus; perception of pain, sensory detection of chemical stimulus; perception of pain, sensory transduction of chemical stimulus; sensory detection of chemical stimulus during perception of pain; sensory transduction of chemical stimulus during perception of pain
Parent terms: is a detection of chemical stimulus involved in sensory perception; part of sensory perception of pain
Aspect: biological process
Evidence codes: IBA biological aspect of ancestor

Genes annotated directly (1):
- TRPA1 (transient receptor potential cation channel subfamily A member 1): involved in, IBA
